cellular senescence
Danio rerio, Gene Ontology annotations

A cell aging process stimulated in response to cellular stress, whereby normal cells lose the ability to divide through irreversible cell cycle arrest.

Identifier: GO:0090398
Parent terms: is a cellular process; part of cellular response to stress
Aspect: biological process
Evidence codes: IBA biological aspect of ancestor; IGI genetic interaction; IMP mutant phenotype

Genes annotated directly (5):
- becn1 (beclin 1, autophagy related): acts upstream of or within, IGI with ZFIN:ZDB-GENO-141104-6, ZFIN:ZDB-MRPHLNO-141015-1 PMID:24967584; IGI with ZFIN:ZDB-MRPHLNO-081229-2, ZFIN:ZDB-MRPHLNO-141015-1 PMID:24967584
- ecrg4b (ECRG4 augurin precursor b): involved in, IBA
- spns1 (SPNS lysolipid transporter 1, lysophospholipid): acts upstream of or within, IGI with ZFIN:ZDB-GENO-141104-6 PMID:24967584; IGI with ZFIN:ZDB-GENO-141104-6, ZFIN:ZDB-MRPHLNO-141015-1 PMID:24967584; IGI with ZFIN:ZDB-MRPHLNO-081229-2, ZFIN:ZDB-MRPHLNO-141015-1 PMID:24967584; IMP PMID:24967584
- ecrg4a (ECRG4 augurin precursor a): involved in, IBA
- tp53 (tumor protein p53): acts upstream of or within, IGI with ZFIN:ZDB-GENO-141104-6 PMID:24967584; IGI with ZFIN:ZDB-GENO-141104-6, ZFIN:ZDB-MRPHLNO-141015-1 PMID:24967584
